Transcription factor: Dach2 (dachshund family transcription factor 2)
Species: Mus musculus
Database: TFLink, small- and large-scale evidence

Targets (1):
Myog
